# H357

Organism: Homo sapiens
Source: Harmonizome dataset DepMap CRISPR Gene Dependency
Set type: cell line
Association: gene-cell line associations by sensitivity of cell line to gene knockdown
Measurement: relative cell proliferation

Oral Cavity Squamous Cell Carcinoma cell line (Cancer Dependency Map)

Genes (996):
AQP8, ZNF331, STOM, TAT, COL4A5, OSBPL3, TNFRSF21, CLCNKA, CRYL1, ATP8B4, RCBTB1, RRAS, GDF6, SEL1L2, IBTK, AMT, CCDC125, SERPINB5, ANKRD13A, OTOL1, ACP3, CCDC198, CDC42SE2, SLC26A2, ENOX1,
OR4C15, OR10Q1, TMEM65, TMEM106C, CPS1, C6orf118, ABLIM1, ABCF3, ADAT1, CRTC1, TFR2, FBXO43, SLC5A11, DHRS3, DCUN1D3, NKX2-3, JADE3, CXCL8, LITAF, SLC35E4, CAMK2B, SRPK3, PLA2G15, LZTFL1, PPP1R15A,
AGXT2, KCNS1, SETD7, ASAH2, CD38, ANGPTL7, HOXA13, DECR1, ATL3, PRSS38, KIF9, SIGLEC1, CPNE6, NIM1K, SULF2, ALOX15, SH2D1B, EEA1, MBD3L1, BFSP1, TAS2R30, VWC2L, ARHGEF3, SLC39A13, INTU,
B4GALT2, BCO1, ZNF546, RBP2, PLEKHA5, ARHGEF15, MXI1, MTMR11, SPINDOC, PRKG2, AMTN, FBXO22, NUDT22, TRANK1, AGTR1, ZNF576, ZFP1, SYPL1, CCDC34, TBX1, APLF, ADGRE2, GPR150, PDGFC, SOWAHD,
OR5M1, STEAP1, PCCB, EPN2, STX2, SMIM18, TMEM100, TGOLN2, SAMD12, PCDHAC1, L1TD1, ZNF41, OGN, STH, KRTAP19-5, UCP2, RNF217, SACK1G, KRTAP22-2, CCL26, ODAD3, ALX1, CRACD, DIAPH2, PCDHA3,
CYP20A1, ZNF263, NAA16, KICS2, CABYR, CHRAC1, PNP, TMEM247, APOA4, KCNE2, PLCB2, ETHE1, UFSP1, MOBP, ANKRD53, RIN1, NAB1, TACC2, LGALS3, PDE5A, GPLD1, CPT1C, FAM8A1, CYP26B1, GPR19,
PCDHA12, CHRM1, CRYAA, USP26, MCIDAS, TMPRSS6, SPARC, RHOD, ACOT11, ABRACL, DPP10, ATRNL1, CDH9, CORO1B, CALM3, C12orf71, LRAT, CDC42EP3, PADI3, IL20RB, RNF216, ZC4H2, LHFPL1, MTURN, DNM1,
DBF4B, SLC8B1, ZYG11B, RRAS2, FGF23, ZNF223, DYRK3, PCLAF, DPEP3, TLR1, SLC25A52, ENTPD3, VAMP1, ZDHHC14, CASD1, PGM2, FGF8, USF3, RPS6KA3, GNG2, SACK1H, PTK7, GLI2, ZFP57, CATSPERQ,
STK36, ICAM2, GUCY2D, CRAT, NPC1, CD9, CEMIP, EXD1, IFIT3, CAB39L, XXYLT1, PLA2G1B, DGKH, MSANTD1, PRLH, OR7C1, PYGM, SHD, SLCO3A1, LIN7B, HOXA10, MIER2, SIPA1L2, CELF3, ANKRD31,
TMEM214, ABHD1, RTL10, RRBP1, KRTAP21-3, ZNF778, C1QTNF2, ACHE, NOL4, ZNF705G, INPP1, FAM221A, KRTAP25-1, KLRF1, C12orf57, CPZ, IFI44, TMEM225, PYY, APIP, AMOTL1, SLC4A9, PPP1R3C, ADCY8, TBC1D16,
ASB1, RTN3, COL10A1, FUT7, SNAI2, SLC9C2, CRB2, MYH8, ZNF280C, TRMT13, GLT6D1, RP9, PDK2, GSTO1, SFRP5, SPAG1, AFM, POLD4, MKS1, FAM216B, MAN2A2, REC8, COL6A6, ZNF112, TNFRSF18,
CTNNA3, MTX3, LDHC, SULT1A1, GLT8D2, CEACAM4, LY6K, SLCO2A1, METTL5, TDRD12, PRELID3A, CLEC10A, ALDH16A1, CDSN, LRRC1, AMBP, PBOV1, SPATA3, DSCAM, MTA3, SLC15A1, TEX35, PRDM9, EPN3, CLCF1,
ATP8A1, RNF126, MIA3, RNASE6, TTC9C, ARSD, PPP1CC, TMEM236, TSPAN16, CABP2, OLIG1, CPNE3, ERICH4, CCDC14, NPC2, ZBTB26, PCDHB13, NPHP1, SLC14A1, TAF1L, RWDD2B, CRISP3, TIE1, SMIM14, BMP1,
ACOD1, FAM114A2, CCDC186, LRRC8D, NID2, DEFB126, CEACAM21, ZC2HC1B, LCN6, CA9, TEDDM1, CDC14B, EBF3, TCF15, DOCK11, PADI1, SLC25A53, SLC12A6, MTRF1, PACSIN1, NNT, WNT2B, SERPINB7, REM1, EHD2,
ADPRS, CD151, ABHD4, FLRT1, NTM, TMIGD3, BTBD1, CPO, RTL5, ITGA3, HMCN1, CNTN4, CRX, CDX4, CAMK1G, CCR1, GAB4, CLCN2, CYP3A43, RGS14, CGB7, DNAJC13, LANCL3, IQCN, RNF149,
DIRAS2, ATG2A, SMCR8, IL22RA2, PTPN4, ANO5, RNF17, ANXA13, SH2D1A, SPINK4, KRTAP20-3, ADGRG5, FGFBP2, DIPK2A, ALDOB, COLGALT1, HOXA11, SDR39U1, SHROOM4, ANKRD2, PHF14, PREX2, PSORS1C1, PRG4, GIMAP2,
ICAM3, PPM1L, MEGF6, CPVL, PCDHA13, DZANK1, BNIPL, CARMIL1, GJA10, CFAP36, MAS1, GPRC5B, PGLYRP3, SPATA24, GARIN1B, TP63, SLC35A4, DIP2C, ZP2, GALNTL6, C21orf91, ESYT3, GZMB, ANKRD39, PGAP3,
FBH1, FFAR4, SLC13A5, AKR1C2, LONP2, DNAAF9, B3GALT4, STARD3NL, CRHR1, GPT, KIF5B, PEAK3, PLBD1, SLURP2, PROC, ARRDC5, ITPKA, ETV5, DMRTC2, LMOD2, RBM12B, NT5C1A, MRGPRX3, ENTREP2, ZMAT4,
CSNK1A1L, TRPM4, KLHL8, SLX4IP, LRRC42, CELF1, TMEM25, SH2D7, DHH, TMEM243, GPR65, P4HTM, RASIP1, CHRNA9, EPPIN, PMS1, CD84, ASB8, GYPC, FBXO34, PIK3C2G, ATP6V1B1, PAIP1, KCNJ3, ASPH,
TRIM31, JAKMIP2, HPSE2, KCNJ13, FAM184B, VRTN, ABHD18, CXCL16, SCCPDH, ZC3H6, TMEM260, SHOC1, PIRT, OR11A1, RASL11A, FTHL17, ANKRD30B, SERPING1, GRM2, EEF1AKMT2, C20orf141, BCL2L13, MAST1, MEOX1, AFP,
CCDC87, HNMT, NAPSA, GJA4, TBPL1, AKR7A2, TMSB4X, SNX19, ANAPC16, SERINC3, SZRD1, FAIM, PLS3, TP53INP2, SLC41A3, OSGEPL1, RBM5, RABL6, FRMPD4, RNF31, TM4SF1, GRAMD1A, LIX1, BMAL1, SEMA4B,
TRPA1, SIRT3, FAM217B, TET3, ZMYND10, SLC66A2, DFFA, MSS51, CORO1C, HNRNPUL1, SLC29A1, TMEM200A, TBATA, FRMD6, LHX3, SLC48A1, GJA8, SMAD9, PRKCE, KDM6B, RAPH1, DST, SLC4A1, DGKZ, ZFHX4,
SIAE, CHI3L1, RAPGEFL1, PCDHGB3, RS1, MYOD1, CSF2, PTCHD1, PHF3, TMEM44, ADGRG2, PTPRK, MGAT4A, ADARB1, CDC50B, WNT6, TIGD7, OR52H1, MIP, GNAI2, ITGB1, PCDH12, SLC68A1, HSD17B2, PPP1R12B,
CNPY3, TNS4, MGAT3, RANGRF, B3GNT5, TGFB1I1, ERLEC1, MYH2, SLC10A4, COL1A2, TMEM38A, DOP1A, CCNI2, RMND5B, ELF5, TBC1D8B, IGSF3, ZNF14, MYL3, CAPN5, NPY1R, CAPRIN1, ACSM6, PSRC1, FARP2,
FAM9A, PPARD, NME9, PLCH1, MYL4, SEMA4G, ABCB5, UTP14C, SKI, SLC35B3, HSD17B14, NIBAN3, RTN4R, ALG6, BBS2, C11orf71, MKX, VPREB3, KLK9, BCAS4, GPD1, TIGAR, PRSS8, IL36B, NR1H3,
FASTK, ST6GALNAC6, EPHB6, NDST4, OBSL1, PPFIBP2, C14orf93, ZNF668, SPINK2, TCEAL7, ZNF554, LRP2BP, MAST3, R3HCC1, PLCD1, FBXL6, SLC32A1, FPGT, SYTL3, ZNFX1, TLX2, FCRL5, RBP4, FSTL5, NUDT8,
VPS4B, OR5AP2, FAM161A, CHCHD7, F9, NPW, TAMALIN, SLC15A2, PODNL1, IKBKE, PLEKHS1, PARPBP, CLNK, PLAAT5, TGFA, ZIM2, MMP9, TLL1, MYRF, CLDN8, NICN1, AGBL1, POC1A, TBC1D10C, LAMB3,
SCN9A, ZNF777, ZNF391, CCDC7, NIPAL4, SASH3, SOS2, ERBB2, HABP4, SERPIND1, MESP2, TMEM215, CDO1, SLC17A6, SPPL2C, DLGAP5, CYB561, C4BPB, CST5, SLITRK4, LAMC2, DLX4, TRERF1, PARD6A, RBL2,
DBNDD2, CPAMD8, COL3A1, EPB41L5, TMEM9B, ADAM8, NPM3, CCDC71, S100PBP, THUMPD3, ATL1, KIF22, TTC38, ZNF346, EDF1, ZBTB6, IQCF1, AADACL3, YLPM1, MC3R, MTHFS, RELT, SMPDL3B, CEACAM6, MEX3A,
PDLIM2, UBALD2, MESP1, DNAH10, FKBP4, MAG, ATP6V0E1, PON3, PRIMA1, AP1M2, LARGE2, MGA, TIMD4, CPA2, NID1, HMGN1, ERICH6B, RAB11FIP2, DHRS4L2, GKN1, BMP10, DCLK3, GPR34, GRP, RAB27A,
SLCO1B3, SPATA31A1, RNF181, RIBC1, HPSE, G6PC2, DEF8, RGS5, TMEM59L, TAP1, MBD1, SPIB, PACS2, PLPPR3, GLTP, TANC2, B4GALT4, CERT1, ZNF721, SSX7, SEMA3C, SERPINA4, GRID2IP, SLC4A1AP, ZRANB1,
CCER1, DYNLT2B, SPICE1, SLC22A4, ABHD16B, FBXO24, ATP11B, BPNT1, GARIN3, CDH24, ZNF560, DEPDC1, ARHGAP17, ACE, MAOB, ADGRG4, KRTAP19-8, DDN, GRK2, ST7, TMEM179, JUNB, FAM135A, DTHD1, MAEA,
CERCAM, BTG1, MYRIP, MICA, MIGA1, CMKLR1, ASCL5, LRRC70, CDK17, ZNF578, PTGES, MORN4, CNOT6, RBKS, CAMKMT, RAB4B, CUZD1, NXNL2, RHCG, PDIA2, OLIG2, C6orf15, NMS, NEFM, MFSD6,
CDC42SE1, ZNF507, SBNO2, ZSCAN5A, FOXJ3, KCNG2, CSTL1, GPRIN3, ARHGEF39, TRPV2, USP18, NFKBIE, KPNA6, MMP26, STYXL1, ABCB4, FYRD1, TFF2, LAIR1, CD82, PIGN, KRT7, EGFR, SLIT1, ZUP1,
RAB21, EFCAB13, ZNF837, EXTL2, MRM1, SLC2A12, UPP2, PAPSS1, SLCO1A2, OR2W1, IL1RAPL1, SOCS3, IL3, KCNJ9, ZNF582, ROM1, CNGA1, PKHD1L1, GAS2, CAMK2A, OR4N5, SLC25A41, DCDC2, BMP2K, ELOVL1,
LYLDT1, SYNPO, ZNF469, SLC44A1, BMPER, TMED6, PGK2, PYROXD2, KIFBP, OR5T3, OR2AT4, DCAF12L2, LRRC73, CC2D1A, KITLG, PRMT9, NHSL3, OLFM2, CLN3, ZNF229, LUC7L2, KRT71, LRRC75B, ARL14EPL, PCDHB3,
PPFIBP1, SLC6A14, SOHLH1, KRTAP27-1, TNIK, GNAT1, KCND3, MIOX, LCMT2, ZSWIM4, NR1H4, PRRX2, GH2, CALML5, PROM1, DMD, SNX17, QRFPR, GP1BB, PATE4, UCMA, IGFBP3, SAG, MAPK15, PIGS,
GNS, SPANXN1, ZFPM2, AP1AR, FAM114A1, WFDC9, UQCC3, SMAP2, KIF16B, NCAM2, BEX2, NCKAP5, QTRT2, CC2D2A, SOX15, TET2, SH2B1, ALOX15B, MKRN1, MCF2, SQOR, KIF5A, RUNDC3A, CORO6, MSL2,
SLAMF6, DDX53, IL4R, IRS2, MPZL3, ZNF317, VSX1, NEK9, TMEM181, KCNE5, CPB1, KRT5, GSTM3, GPR143, ZNRD2, ILK, GNAO1, CSMD1, ZNF443, GALK2, APOH, NOD1, GIMAP8, SCAF8, IFFO2,
SLIT2, FEV, OTC, CTSA, COL6A2, RRP1B, ADAP1, VPS37D, TRIM4, GPR37, CA2, CLPTM1L, NPS, OTULINL, DENND2C, SIL1, TPSD1, PPP2R3A, DNAJB4, GALNT8, NFATC4

Link: https://depmap.org/portal/cell_line/ACH-001509
